microRNA set: GO0060373 regulation of ventricular cardiac muscle cell membrane depolarization
Species: Homo sapiens
Database: miEAA, miRWalk GO mature

microRNAs (12):
hsa-miR-98-5p hsa-miR-16-5p hsa-miR-103a-3p hsa-miR-21-5p hsa-miR-92a-3p hsa-miR-15b-5p hsa-miR-100-5p hsa-miR-216a-5p hsa-miR-217-5p hsa-miR-26b-5p hsa-miR-25-3p hsa-miR-335-5p
